Organism: Drosophila melanogaster
Source: Gene Ontology annotations
Aspect: molecular function
Evidence codes: ISS sequence or structural similarity

Genes annotated directly (1):
- rswl (roswell): enables, ISS

GO term: tRNA (adenine(9)-N1)-methyltransferase activity
Catalysis of the reaction: adenosine(9) in tRNA + S-adenosyl-L-methionine = H+ + N(1)-methyladenosine(9) in tRNA + S-adenosyl-L-homocysteine.
Identifier: GO:0160106
Synonyms: tRNA (adenine(9)-N(1))-methyltransferase activity; tRNA m(1)A(9)-methyltransferase; tRNA(m(1)G(9)/m(1)A(9))-methyltransferase
Parent terms: is a tRNA (adenine) methyltransferase activity
